# intrahepatic cholangiocarcinoma

Organism: Drosophila melanogaster
Source: Alliance of Genome Resources disease annotations
Evidence codes: IEA electronic annotation

A cholangiocarcinoma that arises from the intrahepatic bile duct epithelium in any site of the intrahepatic biliary tree.

Associated genes (15):
- Atg6 (Autophagy-related 6): marker via orthology, IEA based on BECN1 (Hsa)
- RunxB (Runt related B): marker via orthology, IEA based on RUNX1 (Hsa)
- Hsp83 (Heat shock protein 83): marker via orthology, IEA based on HSP90AA1 (Hsa), HSP90AB1 (Hsa)
- lz (lozenge): marker via orthology, IEA based on RUNX1 (Hsa)
- RunxA (Runt related A): marker via orthology, IEA based on RUNX1 (Hsa)
- caly (calypso): marker via orthology, IEA based on BAP1 (Hsa)
- LRP1 (LDL receptor protein 1): implicated via orthology, IEA based on LRP1B (Hsa)
- Idh (Isocitrate dehydrogenase): implicated via orthology, IEA based on IDH1 (Hsa)
- osa (osa): marker via orthology, IEA based on ARID1A (Hsa)
- Raf (Raf oncogene): implicated via orthology, IEA based on BRAF (Hsa), Braf (Rno)
- Pten (Phosphatase and tensin homolog): marker via orthology, IEA based on PTEN (Hsa)
- polybromo (polybromo): marker via orthology, IEA based on PBRM1 (Hsa)
- FoxP (Forkhead box P): implicated via orthology, IEA based on Foxp3 (Rno)
- Ras85D (Ras oncogene at 85D): implicated via orthology, IEA based on KRAS (Hsa); IEA based on Kras (Mmu)
- Med (Medea): marker via orthology, IEA based on SMAD4 (Hsa)

Further genes annotated to more specific terms (2):
pnr Lpt

Identifier: DOID:4928
Synonyms: intrahepatic bile duct carcinoma; peripheral cholangiocarcinoma
Parent terms: is a cholangiocarcinoma
Child terms with annotated genes: Klatskin's tumor (4)
